Set: RMG-I
Species: Homo sapiens
Database: Harmonizome dataset Klijn et al., Nat. Biotechnol., 2015 Cell Line Gene Expression Profiles
Description: Human tumor cell line from ovarian mesonephroid adenocarcinoma. (BRENDA Tissue and Enzyme Source Ontology, BTO_0004930)
Set type: cell line
Association: gene-cell line associations by differential expression of gene across cell lines
Measurement: gene expression by RNA-seq

High expression (997):
PAX8, ANGPT2, BABAM2, GPX3, BCL3, DYNC2LI1, CCDC7, LEPROT, FUCA1, ZNF114, COIL, SCRN2, RBCK1, MYOM1, DDX52, NMT1, ITM2B, GRAMD1C, PLEKHM2, RBKS, HAP1, TMEM245, RIMKLB, SLC7A2, LOC100505716,
MAP4K3, WDR20, ANXA4, M1AP, ULK4, BABAM2-AS1, MTMR10, LOC100505620, MFSD2A, TBCE, RHPN2, SLC1A1, PSTPIP2, ZNF292, CLCN6, NEU1, EXD3, SCPEP1, SLC25A29, TMUB2, DDI2, TPTE2P5, NR2C1, NPC1, VPS25,
VCAN, QPCTL, DEPDC1B, EFCAB13, MKS1, UXS1, ZNF670, TOM1L1, SLC3A1, MRPL33, MTOR, CHCHD5, ANKRD40, ACVR1B, CLSTN1, TRMT44, MMS19, DGKE, EPS8L1, NFKBIZ, CLDN1, ACBD4, PATJ, CEACAM19, ZNF160,
KLF6, CDK5RAP3, DNAH5, GTF3C5, SOD2, HM13, APOM, FOXO1, PPP1R3B, SLC25A15, PKNOX1, TMED10, BTBD7, SINHCAF, BRK1, GALE, TNIP2, LYPLA2, PPM1B, PRXL2A, NPPA-AS1, ECHDC2, DERA, RBPMS, CNOT11,
NKIRAS2, STXBP4, HMGCL, JPT2, HOOK1, LITAF, TLK2, ELOVL7, ARG2, BTBD10, WASF2, COX11, TINAGL1, TXNDC12, NOXRED1, ZDHHC16, MIR621, FRYL, CORO6, DHX40, LOC692247, RHOF, LEPR, MRPL10, SLC25A30,
NPR1, ZNF165, DUSP5, LMNTD2, AP2A2, IGFBP7, ACSL4, TMEM144, MSI2, USP47, PHYH, FARP1, CACNB1, PISD, GALNT11, CDC42BPB, ARID5B, SLC25A34, ACACA, NFE2L1, TMEM120B, HOXB3, RAB1A, NUAK2, PTER,
FKRP, B4GALNT3, TMEM128, PI4K2A, NDFIP2, FOSL2, LARP1B, MED13, RPS6KB1, EFNA5, IL23A, PEDS1, TMTC4, MIR4263, HOMEZ, CYP27A1, RCBTB2, UBE2Z, WSB1, MFHAS1, TBC1D8, TMC4, GPRC5B, KRCC1, POU5F1,
ACAD10, VEZF1, MACROD2, PLA2G4C, JAK1, UFL1, DNAJC16, NPEPPS, ABCD4, GOSR2, P2RX4, SLC7A8, EDEM2, CWC25, EEF1E1, USP33, CDKN2AIP, RSAD1, ZSCAN12P1, EIF4E3, BOD1L1, MRPL45, AKT2, EEF1E1-BLOC1S5, SEC14L1,
SLC35B1, CDC27, SPAG9, SESTD1, IBTK, ZNF248, EPAS1, PCGF2, CFAP70, MED24, SCAMP4, DUSP3, ABCC4, COG3, MOAP1, TUT4, TOB2, LAMC1, CC2D1B, PSMD3, SYNE2, TAF9B, FGFR1, FNIP2, AK7,
COASY, CEBPD, ASRGL1, MTF1, TRIB3, EID2, PAQR7, PLEKHM1, RAB9A, MRPL45P2, SLC49A3, OSCP1, NAGLU, SIPA1L2, MTHFR, UTP14C, MSMO1, ORMDL3, CMBL, CTTNBP2NL, TRIM25, G6PC3, KDELR1, RFK, CFAP97,
MMD, FICD, CNNM3, PFDN4, MAP3K5, NME2, RYR3, PTPN11, TNFSF10, UTP18, SLC66A1, TBC1D19, SRRM1, XYLT2, AASDH, SNF8, SNX25, KAT7, CFAP221, GRB7, COL18A1, MLLT6, NCOA3, ATP5MC1, FMNL2,
PNPO, ATG2A, DDOST, INTS2, TBKBP1, GAREM1, NABP1, RBFOX3, MTMR4, EXOSC1, CHRD, ALG11, MAP3K10, SLC35F6, CBFA2T2, STX3, DYNLL2, LRRC46, ERBB3, CBX1, UBE2D1, TMED2, LOC728730, KPNB1, VRK3,
IKZF4, CP, ZNF638-IT1, MIR570HG, TADA2B, PEDS1-UBE2V1, CREB5, LUC7L3, JMY, RRAS2, MRPS23, SPON1, AHSA2P, FBXL20, SNX11, MBOAT7, LOC727896, IMPA2, WHAMM, ZFYVE19, EYA3, ACSL1, RNF149, APPBP2, LRP8,
ADHFE1, GPATCH1, CHAD, LOC440434, RANBP17, NOXA1, EME1, TRAPPC11, HOXB9, RPL23, LOC100130987, GNPTAB, KAZN, POMT2, CISD3, ERN1, SNORA21, CYP4V2, TSGA10, DGKH, DCAKD, MT1F, MMP24, YPEL2, PTAFR,
DRAM1, ABHD3, NID2, OPHN1, ATP11A, ATP7B, PLEKHH2, PLCB4, MKNK2, MED1, ABCC3, BBS1, TBC1D3, KIAA0513, PSMB3, THUMPD3, MYLK4, CNDP2, LIMS1, SLC25A27, SLC45A4, ZFYVE21, EIF1, DCDC2B, SNX24,
RAB5B, UBIAD1, TECPR2, TFDP2, LRRC59, STRN3, SMG8, UNC50, MIR4315-1, USP53, SSH2, ADM2, PEX14, BBOF1, LINC01061, EML2, GDPD1, CREBRF, PROSER3, APPL2, WTIP, SPSB1, ATP6V1C2, KLHL13, ITGA3,
SETD5, TSPAN1, MIR4315-2, MFSD8, ACMSD, MPL, LIN52, ZNF320, TMEM50A, METTL27, ZNF721, ARMH3, TMEM86A, SLC23A1, EZH1, UGGT2, SMPDL3A, IKZF2, DNHD1, ALKBH6, ACY1, CRYBG2, DHDDS, HYAL2, ALDH6A1,
RGL3, MIGA1, WNT2B, ABHD14A-ACY1, HEATR6, CIMAP1B, FAM227A, SP2, RAB40B, ANKLE2, LSM12, SCOC, CCER2, CATSPER1, PPFIBP2, STPG1, PDK2, TMOD1, NBR1, RPL19, ZNF837, SAMD4B, LMAN2L, FANK1, TMEM39A,
EIF2AK3, BCO2, TMEM101, CTSC, SNORD73A, ARFGAP3, BICDL1, RBM5-AS1, PLEKHM1P1, LOC100128077, GABARAPL1, PAF1, GCNT1, SLCO4A1-AS1, SLC16A8, MIR3614, UNC5CL, SLC26A1, ANTXR2, TEX30, DAPK1, RASSF7, SPOP, RANBP2, CEBPB,
C1RL, RILPL1, MIR4737, SMARCA5, F11R, HOOK2, BLOC1S5, GAB1, NRSN2-AS1, NME1-NME2, TPT1, FAM3C, RPL23P8, MIR5047, FHL2, ADCY5, BBS7, UBAC2, IAH1, HERC2P2, AREL1, RASD1, CBY1, MORN4, USP32,
THOC3, LOC100507487, CMTM6, NFIL3, CLCN3, JADE1, SCARNA22, SEMA6A, SCARNA13, DMKN, FBLN1, PGAP3, THEMIS2, CBS, LOC100506469, LOC100288069, ECE1, SLC35F5, PIP4K2B, TRIM37, AACS, SELENOK, PEX13, YTHDC1, ERP29,
CDK17, S100A1, TM2D1, CDS1, TUSC2, ZNF780A, GRAMD2B, RNR2, MIR761, TMEM192, SLC15A4, SECISBP2L, PSAP, CPM, PTBP2, ACSF2, SOCS3, FAN1, CSF1R, QPRT, ENTPD3, ARHGAP29, C12orf75, COL4A3, ZNF853,
FBXO8, HLA-H, ENTPD7, SLC25A39, GLIS3, TM9SF2, SPATA17, H6PD, GFPT1, ZBED6, STARD3, TSEN34, HIF1A-AS2, NLRC5, COL4A2, WLS, NOAZFP, PDIA6, PRSS8, PCTP, CDKAL1, MIR3064, PIWIL4, FEM1C, CLTRN,
ARHGEF28, GCC2, ZFP36L1, SHROOM2, UBAP1, OSBPL7, TMEM147, ELK4, BAIAP2L2, HGD, NEAT1, UBE2V1, MED28, URAHP, SAYSD1, PIGG, RMC1, ARSB, RETREG1, CPD, ATP5MJ, WWC1, IER3, VLDLR, MBTD1,
VPS54, PCGF3, MED29, PSENEN, RTN4, YIPF2, DNMT3B, MIEN1, PRO0611, RNF19A, FER1L4, FBXO6, ELMOD2, ARL8B, FOSB, MIR4728, RNF157-AS1, LARP7, TBC1D20, TLE1, MLH3, TMEM129, TSPOAP1-AS1, PORCN, AAK1,
WIPF2, GOLGA5, ARL1, DNAI4, RBM19, LOC100507564, PXMP2, VEZT, RAB5C, SOCS7, LOC284600, SEMA4D, HIP1R, RNF215, WDR91, AGA, HIF1A, ADD1, SRSF9, SEL1L3, LENG8, TSPAN14, MIER1, SLCO4A1, ZNF33A,
KIF28P, KLHL10, HDAC5, SEC24D, ATG9B, TNFAIP2, MIR186, DLST, ZNF567, KIF13B, ATXN7L3, HCP5, ALX3, TMEM205, PTPN3, CFAP96, ESR2, CCNL2, CNNM3-DT, ARK2N, ACADS, CAT, CLK1, ERBB2, FBXO17,
ANAPC4, LOC100131564, MCPH1, SEMA4F, CCDC17, PGM3, IDI2-AS1, MSL1, METTL9, AHI1, SNORD58B, TPD52L1, SMARCE1, ZCCHC9, BTBD8, SLC5A3, PIK3C2A, LOC100506860, SNN, UBTD1, HMGCR, FAM149B1, ZNF670-ZNF695, GULP1, CNKSR1,
SLC16A6, LSM14A, HLA-G, ACP1, CNOT3, SGPP2, PNRC1, PKP4, SKA2, MMAB, SQLE, CLIP4, MPP3, MAPK12, IVNS1ABP, CFAP53, OSTC, MEIS3, ALG12, CEP95, HIVEP2, FBXW8, DNAL4, LOC286190, SNORA61,
UBE4B, CASC3, GDF15, SPINT2, NRARP, PPP2R5A, LMAN1, PER3, CNKSR3, CSNK1G2, COL4A4, TUT7, ID2-AS1, ALDH4A1, LAMTOR5, LRRC1, STK39, SRSF11, LAPTM4A, TNFAIP1, RDH14, ZDHHC7, DHX37, SNORD63, EPOP,
RPSAP9, NDUFAF7, ZNF652, CAMK1, ZNF226, DYRK2, SLC33A1, RWDD2A, FLJ45513, RPL19P12, APLP2, IP6K2, OTUB2, ZNF155, UBALD2, TRIM17, ZNF140, KANSL3, LYSET, TCP11L2, OST4, LOC100288846, ADD3, TSLIG2, ZBTB10,
NBR2, SYCE1L, WWC2, PDXDC2P, CNP, TPT1-AS1, P4HB, SUPT4H1, RSRP1, TXNDC9, SCARNA27, GMCL1, PIGQ, PHB1, EBPL, ZNF554, RUNDC1, RETREG3, DPY30, CAAP1, SPAG1, RPS6KA5, LOC100507501, KLHDC9, FHDC1,
EFR3A, KIAA0232, TM4SF1, NPC1L1, VWA7, PGRMC2, PLIN2, HERPUD1, NT5C1B-RDH14, SBF2, ENTPD4, DNAJC3, FGF18, SNRNP27, ADD3-AS1, HOXB7, LIF, LACTB2, SIRPA, NPTN, RSRC2, ZNF10, SMARCA5-AS1, ABHD18, RETSAT,
DCPS, CCDC148, PFDN5, TMEM214, RAB28, PLCXD2, APRG1, TBL1XR1, UBXN4, CDC50A, TFPI, ZNF141, ANAPC10, IFT140, SH3BP2, CERT1, KIF27, SULF2, ATXN3, ANKRD13C-DT, PSTK, MECOM, FAM135A, TTC12, CFAP73,
NPPA, NSUN4, RAB42, NUP50-DT, MITF, MNS1, PHF13, BRAP, SAT1, ZZZ3, KCNC4, MLXIPL, SLC61A1, UBN2, GINM1, BRI3BP, PSMD8, ZNF503, TEKTIP1, SUPT3H, PRKAB1, AMIGO2, ZSCAN9, LOC100506257, BMP6,
ARID4B, SPPL3, GMDS-DT, IFT43, MIA2, FBXO21, TMEM234, CPT1B, HS1BP3, IRAK2, ZNF555, CEP104, MGLL, KLHL21, ZCCHC2, GPN2, GPATCH8, TANC2, HEXD, IQCK, DNAJC15, SH2D5, TBC1D32, STAT3, AARSD1,
AKR7A2, SNORA32, MSRB1, GOLGA2, SYNE4, PRODH, APOL1, ACTR1B, TADA2A, TMEM263, RBM26-AS1, MYL5, NICOL1, LOC100506286, PCED1A, ZNF880, TMEM200B, NUDT14, DGKQ, THUMPD3-AS1, SEMA3F-AS1, SYF2, SNORD77, RNFT1, ZNF146,
LTBR, MMAA, HLA-DMB, CLCF1, EPB41L5, TBC1D9, RNF185, CLPTM1, CRYZ, SEMA3B, RNF181, DORIP1, ZSWIM8-AS1, DIP2A, ZNF526, MTRFR, C10orf88, CYTH2, LOC729737, PPM1E, MZF1, PNKP, ETHE1, SLC9D1, ZNF565,
FAM117A, CARD8, LRPAP1, KIFC3, UQCC1, CCDC149, PRKCI, RPEL1, ABHD5, RNF114, GJC1, ENO1, PLXNB2, CNNM4, CALCOCO2, KLC3, TMEM231, ULK1, ATP6V1A, DPY19L3, AIF1L, LRP2BP, CTNNAL1, HSP90B3P, CDC6,
CDK11A, TOM1, LDLR, CEP290, NF2, TM9SF3, TMEM35B, NPHP1, ZHX3, MAPK8IP3, DRC4, FLJ32255, MIER3, DIAPH3, TGDS, PLD3, DHCR24, CTH, EPS8L2, LOC100129917, CUL7, COL27A1

Low expression (589):
APBB3, MAP4K2, DYNLL1, YWHAG, EXTL2, C9orf78, CD83, ARPC5, POMZP3, NTHL1, RSBN1L, PAOX, SLC35A4, ZKSCAN5, PHTF2, SCLY, NTMT1, ASB6, GSPT1, UCHL5, TBC1D13, XYLB, ZNHIT1, TTYH2, LOC100133091,
TPST2, DISP2, COPS6, CDON, NUDT19, USP2, UBE2F-SCLY, APTR, PCDHB14, HSPB1, BUD31, ORC5, FAM86JP, PUS7, DGAT2, TNFSF13, PTCD1, MAPRE2, RINT1, SMG7, TNFSF12-TNFSF13, SLC27A5, UQCRHL, KHK, ALKBH4,
ILKAP, SMG7-AS1, PSMC2, RPA1, ZSCAN25, WRAP53, ALG1L1P, MDH2, VPS50, HPS1, ZNF394, KLHL20, ASB1, SBDSP1, SLC16A13, LYRM7, RBM48, EFCAB10, ALDH3A2, POP7, POLR2J, DBF4, ATP5MF-PTCD1, GTPBP10, RAD1,
PTPA, ARMC10, ALKBH5, KRIT1, TOMM40L, TM9SF4, PRXL2B, TOR1B, PRPSAP2, DOLK, AQP6, UQCRH, LOC338667, MUC3A, CCDC15, SYNCRIP, IL27RA, IL16, MMEL1, NR1I3, DUSP19, FUBP3, VPS26B, TREX2, TRIM14,
YY2, GJC2, RPP40, LOC100506136, RASSF5, EXOSC2, FBXO24, PAFAH1B1, DDN, EXOC3-AS1, RFC2, STON1, MEPCE, AIP, CUL4B, FBXO45, PPP1R3F, BANP, NMB, CBLL1, CENPL, YWHAE, DTX2, SPEN, PPP1R7,
BRIX1, IFI27, ACTR5, TRMT2B, CDC73, ATP23, TAF6, IFRD1, GARIN5A, GPAT2, COL16A1, ECHS1, FAM53B, VSIG10L, TPI1P2, HDAC4, KLLN, SH3PXD2A, GAL3ST4, ZNF815P, CCDC34, SENP3, COPS9, KCNAB2, FAM167B,
FAM185A, ANKMY2, NARF, PMPCB, INKA1, POM121C, PCDHB13, AMH, FKTN, EMC10, TOP3A, MTLN, CTDNEP1, TXNDC17, SCO1, SYT7, GDPD5, LRRC41, MIMS1, SLC13A3, SPEN-AS1, FCRLB, OTUD6B, GNB2, RNF167,
CGREF1, MGC27345, TMEM79, SNX32, TP53RK, MPDU1, PIPOX, TPM3, NFATC2, LYPLAL1, ATP5MF, KIAA0825, THAP4, PDAP1, HOXC6, PLCB2, LOC93622, PFKM, FGF11, MIS12, SSC4D, SOX15, FIRRM, INPP5K, ENDOG,
COX10, NCAPD3, CCM2, NKD1, SRI, XXYLT1, ARMC5, CD99, CEACAM1, MTR, R3HDM1, FBXO15, LOC100506472, DLX2, NEURL1B, AKAP10, LOC729162, FLJ37035, AP1S1, GNB1L, HILPDA, WDR81, TMEM218, TIPARP, BOLA1,
ATP2A3, NIM1K, YY1AP1, FAM174C, SRPK2, ELAC2, NOL8, METRNL, ZNF586, DTYMK, TENT5B, MGC16142, UBA6-DT, ELOVL6, RECQL, DPH1, ADAM22, KLF12, EIF4H, HCST, STON1-GTF2A1L, ZKSCAN3, BRAT1, FAABTP, DYRK3,
OVCA2, STAMBPL1, CS, CYB5D2, SENP1, GOLIM4, ZDHHC11, TLE5, TMEM60, USP2-AS1, RCAN1, GLTPD2, IFT27, ZNF175, CCNI2, UQCC2, NOL11, LOC100291105, ZFP36, TECPR1, SLC4A8, TIMM44, CNTROB, SPOUT1, SMYD4,
ACAP1, KCNK7, FXN, IMMP2L, UBE2F, DNAJC2, FEM1A, SLC25A11, CAMKK1, ABCA15P, CDIP1, BLCAP, KTI12, MUM1, SERPINF2, ZSCAN21, CMA1, RPS15, ACSS1, SMAP2, ELAVL1, STARD5, RAB36, HAUS7, DNAH2,
TBX1, MOSPD3, GGH, LOC100510710, MCM7, BID, LOC100506023, DCAF17, ZNF655, KBTBD6, UBB, MTERF1, FAM20B, EMILIN1, UTP14A, OGFRL1, ZHX1-C8orf76, OAS1, TLE2, UBP1, CFAP157, LAMTOR4, ARPC1A, NDUFAF6, GPR35,
MTERF4, MX1, LAT2, RBM38, TIPE1, MAN1C1, MBLAC2, TSC22D4, CDC25C, RGS2, DNM1P35, USP18, LRRC74BNL, ATR, FAHD2CP, AHRR, ELMO2, TYW2, MIAT, DLD, KCNMB4, CPSF4, SMIM30, ZNF3, NPR3,
ACACB, SLC25A40, RABIF, STK17A, TIMM8A, SNORA2C, LOC100505932, SCAMP3, LOC100506713, ANKFY1, MVB12A, SPIN4, RAB30, WDR53, RASSF4, DLG2, HYPK, LOC100130705, UMPS, EIF5A, DUSP28, COLGALT2, LRRC58, GALNT12, LOC100506127,
AP1S2, CYP27B1, ZNF557, ATG3, ZNF511, GLOD4, MIER2, BAMBI, CCSAP, KCNN3, FAM78A, WAS, NIF3L1, SKP2, PMS2P5, LOC100507424, FAXDC2, GTF2I, DCAF13, PLEKHB1, KIF4B, RABEP1, ZNF154, CHD9, GBA1LP,
CERCAM, NT5C3A, ZNF649, GFPT2, PUS3, LRRC8D, METTL16, LINC01134, SEMA3A, ARL4A, CATSPERQ, PELP1, ST3GAL5, PODXL, MAP1LC3A, UBE2S, MKI67, CCDC86, LOC100289495, PRDM12, SLC25A35, MAP2K6, PPP3CA, ZP3, LINC00847,
SERPINI1, LSG1, MYD88, MGC72080, TNFRSF1B, FRMD6-AS1, IRF1, SLC25A42, TBL1X, ETFB, NUDCD1, NRGN, NIFK-AS1, LOC401320, MORC2, AGFG2, MRPS30, RGS9BP, RRN3, CARINH, STXBP1, MYBBP1A, MIR4653, TPX2, DUSP12,
PTPRN, DHX33, NAIF1, NAT1, CD27-AS1, MIR3911, STIMATE, C8orf76, KMT2E, TRIB2, JADE2, EEF2KMT, TUBA8, UQCRBP1, LOC646719, TMEM64, RP2, STX8, EIF4A3, FAM114A2, C1orf216, EXOSC4, RCC1L, PGAP1, RNF20,
MAST3, PRIM2, BZW2, IFI30, RANGRF, SEPTIN7, SLC25A32, KDM7A-DT, AP4M1, ATP5F1D, LSM4, CROT, TSEN15, SGO2, MBNL1, SYNE3, RACGAP1, URB1-DT, LOC283038, SMYD2, MAPRE1, SEPTIN2, TRERF1, NUP188, RABGAP1L,
PUDP, C1QBP, NUP88, MID1, WDR3, TRIM3, TNFSF4, SLC2A4, CASP2, CFL1, HSPA1L, URB2, CBFB, CLPP, SRP14-DT, STK32C, RPH3AL, NUDT1, TOPBP1, ARRB2, UNC5B, PFN1, CLDND2, SUSD2, FRRS1,
USP15, ZNF296, TMEM225B, BMF, SMC2, ZNF232, CD99L2, ADAR, PRPF8, NIFK, VMA21, UTP23, SPOCD1, CIP2A, ROBO3, FANCM, PITPNC1, ATP1A3, MAZ, EEFSEC, NECTIN1, LOC100652758, CCNF, OPRL1, CDKN3,
FASTKD3, CNPY4, ZMPSTE24, BAG1, CENPI, SMCR8, GLRX2, AGAP2-AS1, P2RX6, DIPK2A, KLHL42, SLC19A1, GNA15, SCNM1, NCBP2AS2, AGAP2, FAM186B, ZNF689, LRWD1, RAD51B, NDRG3, ADAM19, PANX1, NUP155, LDLRAD4,
CDCA5, GEMIN4, PRSS53, RPL23AP7, TNFAIP8L2-SCNM1, ANKIB1, ENKUR, ALG1, ALKBH8, GRK3, STX6, TOR1A, CA5B, SPRN
